microRNA set: ANLN
Species: Homo sapiens
Database: miEAA, NPInter mature

microRNAs (104):
hsa-miR-1229-3p, hsa-miR-138-1-3p, hsa-miR-6835-3p, hsa-miR-618, hsa-miR-1206, hsa-miR-16-2-3p, hsa-miR-153-3p, hsa-miR-20a-3p, hsa-miR-936, hsa-miR-376c-3p, hsa-miR-300, hsa-miR-4317, hsa-miR-194-5p, hsa-miR-217-5p, hsa-miR-580-3p, hsa-miR-1271-5p, hsa-miR-381-3p, hsa-miR-1290, hsa-miR-548p, hsa-miR-769-3p, hsa-miR-497-3p, hsa-miR-15a-3p, hsa-miR-548x-3p, hsa-miR-335-3p, hsa-miR-1301-3p,
hsa-miR-1183, hsa-miR-15b-3p, hsa-miR-410-3p, hsa-miR-4328, hsa-miR-338-3p, hsa-miR-16-1-3p, hsa-miR-200b-3p, hsa-miR-32-3p, hsa-miR-129-5p, hsa-miR-545-3p, hsa-miR-636, hsa-miR-548m, hsa-miR-377-3p, hsa-miR-369-3p, hsa-miR-3186-3p, hsa-miR-513a-3p, hsa-miR-4282, hsa-miR-182-3p, hsa-miR-6807-3p, hsa-miR-935, hsa-miR-577, hsa-miR-212-3p, hsa-miR-1208, hsa-miR-551b-3p, hsa-miR-499a-3p,
hsa-miR-424-3p, hsa-miR-126-3p, hsa-miR-135b-3p, hsa-miR-3065-3p, hsa-miR-132-3p, hsa-miR-561-3p, hsa-miR-525-3p, hsa-miR-646, hsa-miR-96-3p, hsa-miR-548l, hsa-miR-524-3p, hsa-miR-3137, hsa-miR-504-5p, hsa-miR-429, hsa-miR-3118, hsa-miR-582-3p, hsa-miR-1277-3p, hsa-miR-493-3p, hsa-miR-4266, hsa-miR-4305, hsa-miR-340-3p, hsa-miR-106a-3p, hsa-miR-3163, hsa-miR-1236-3p, hsa-miR-509-3p,
hsa-miR-889-3p, hsa-miR-485-3p, hsa-miR-431-5p, hsa-miR-218-1-3p, hsa-miR-590-3p, hsa-miR-495-3p, hsa-miR-374b-3p, hsa-miR-892c-3p, hsa-miR-135a-5p, hsa-miR-342-3p, hsa-miR-3164, hsa-miR-31-3p, hsa-miR-202-3p, hsa-miR-6838-5p, hsa-miR-649, hsa-miR-452-3p, hsa-miR-134-5p, hsa-miR-302a-3p, hsa-miR-503-5p, hsa-miR-195-3p, hsa-miR-877-3p, hsa-miR-4676-3p, hsa-miR-509-3-5p, hsa-miR-200c-3p, hsa-miR-921,
hsa-miR-1305, hsa-miR-142-3p, hsa-miR-448, hsa-miR-299-3p
